negative regulation of calcium ion binding (GO:1901877)
Mus musculus, miEAA, GO Annotations indirect mature

microRNAs (1):
mmu-miR-3074-2-3p
